KCTD3
Homo sapiens, miEAA, NPInter mature

microRNAs (9):
hsa-miR-200a-5p hsa-miR-155-3p hsa-miR-495-3p hsa-miR-433-3p hsa-miR-141-3p hsa-miR-5688 hsa-miR-543 hsa-miR-219a-5p hsa-miR-4782-5p
